# cytoplasmic side of mitochondrial outer membrane

Organism: Danio rerio
Source: Gene Ontology annotations
Aspect: cellular component
Evidence codes: IBA biological aspect of ancestor

The leaflet of the mitochondrial outer membrane that faces the cytoplasm, including any protein embedded in, attached to, or peripherally associated with it.

Genes annotated directly (2):
- hkdc1 (hexokinase domain containing 1): is active in, IBA
- gck (glucokinase (hexokinase 4)): is active in, IBA

Identifier: GO:0032473
Synonyms: cytosolic side of mitochondrial outer membrane; external leaflet of mitochondrial outer membrane; external side of mitochondrial outer membrane
Parent terms: is a cytoplasmic side of membrane; part of mitochondrial outer membrane
